# CURI complex

Organism: Dictyostelium discoideum
Source: Gene Ontology annotations
Aspect: cellular component
Evidence codes: IBA biological aspect of ancestor

A protein complex that is involved in the transcription of ribosomal genes. In Saccharomyces this complex consists of Ckb2p, Utp22p, Rrp7p and Ifh1p.

Genes annotated directly (2):
- DDB_G0269830 (hypothetical protein): part of, IBA
- nol6 (Nrap family protein): part of, IBA

Identifier: GO:0032545
Parent terms: is a nuclear protein-containing complex
